# CHRM2

Organism: Homo sapiens
Source: miEAA, miRTarBase mature

microRNAs (9):
hsa-miR-129-5p hsa-miR-29b-2-5p hsa-miR-3140-3p hsa-miR-335-5p hsa-miR-4446-5p hsa-miR-4755-5p hsa-miR-5006-3p hsa-miR-642a-5p hsa-miR-659-3p
